Organism: Danio rerio
Source: Gene Ontology annotations
Aspect: molecular function
Evidence codes: IBA biological aspect of ancestor; IEA electronic annotation; ISS sequence or structural similarity

Genes annotated directly (6):
- si:ch211-243j20.2 (si:ch211-243j20.2): enables, IEA; IBA
- uck1: enables, IEA; ISS; IBA
- uck2a: enables, IEA; ISS; IBA
- uck2b: enables, IEA; ISS; IBA
- uckl1a: enables, IEA; IBA
- uckl1b: enables, IEA; IBA

GO term: uridine kinase activity
Catalysis of the reaction: ATP + uridine = ADP + UMP.
Identifier: GO:0004849
Synonyms: uridine phosphokinase activity
Parent terms: is a nucleoside kinase activity
